# Childhood B Acute Lymphoblastic Leukemia

Organism: Homo sapiens
Source: Enrichr library DisGeNET
Set type: genes associated with a disease
Resource: https://www.disgenet.org

Genes (12):
- ARID5B (AT-rich interaction domain 5B)
- CD19 (CD19 molecule)
- CD6 (CD6 molecule)
- CEBPE (CCAAT enhancer binding protein epsilon)
- ETV6 (ETS variant transcription factor 6)
- IKZF1 (IKAROS family zinc finger 1)
- IL37 (interleukin 37)
- MIR21 (microRNA 21)
- PAX5 (paired box 5)
- RNF217 (ring finger protein 217)
- RNF217-AS1 (RNF217 antisense RNA 1)
- RUNX1 (RUNX family transcription factor 1)
